Cell type: Endothelial progenitor cell, Peripheral blood
Species: Homo sapiens
Database: CellMarker 2.0
Cell Ontology: CL:0002619
Papers: Circulating endothelial progenitor cells in Chinese patients with acute stroke. Hypertension research : official journal of the Japanese Society of Hypertension 2009 (PMID 19262489) | A Randomized, Controlled Pilot Study of the Effects of Acupuncture on Circulating Endothelial Progenitor Cells in Coronary Heart Disease. Integrative medicine (Encinitas, Calif.) 2014 (PMID 26770089) | Metformin improves circulating endothelial cells and endothelial progenitor cells in type 1 diabetes: MERIT study. Cardiovascular diabetology 2016 (PMID 27561827) | Mobilization of endothelial progenitor cell in patients with acute ischemic stroke. Neurological sciences : official journal of the Italian Neurological Society and 2017 (PMID 29147957)
Tissue: Peripheral blood
Condition: normal

Marker genes (5):
- KDR (kinase insert domain receptor): experiment (PMID 19262489, 29147957)
- PTPRC (protein tyrosine phosphatase receptor type C): reported as CD45; experiment (PMID 27561827)
- VEGFR-2: experiment (PMID 26770089, 27561827)
- PROM1 (prominin 1): reported as CD133; experiment (PMID 19262489, 26770089, 29147957)
- CD34 (CD34 molecule): experiment (PMID 26770089, 27561827)
